Organism: Homo sapiens
Source: Harmonizome dataset Reactome Pathways 2024
Set type: pathway
Association: protein-pathway associations from curated pathways
Measurement: association by literature curation

Genes (22):
- DUSP3 (dual specificity phosphatase 3)
- PPP2CB (protein phosphatase 2 catalytic subunit beta)
- MAPK14 (mitogen-activated protein kinase 14)
- RPS6KA5 (ribosomal protein S6 kinase A5)
- DUSP7 (dual specificity phosphatase 7)
- RPS6KA3 (ribosomal protein S6 kinase A3)
- MAPK7 (mitogen-activated protein kinase 7)
- VRK3 (VRK serine/threonine kinase 3)
- MAPK11 (mitogen-activated protein kinase 11)
- PPP2CA (protein phosphatase 2 catalytic subunit alpha)
- ELK1 (ETS transcription factor ELK1)
- MEF2A (myocyte enhancer factor 2A)
- MEF2C (myocyte enhancer factor 2C)
- MAPK3 (mitogen-activated protein kinase 3)
- RPS6KA1 (ribosomal protein S6 kinase A1)
- PPP2R5D (protein phosphatase 2 regulatory subunit B'delta)
- MAPK1 (mitogen-activated protein kinase 1)
- PPP2R1B (protein phosphatase 2 scaffold subunit Abeta)
- PPP2R1A (protein phosphatase 2 scaffold subunit Aalpha)
- RPS6KA2 (ribosomal protein S6 kinase A2)
- DUSP4 (dual specificity phosphatase 4)
- DUSP6 (dual specificity phosphatase 6)

Gene list: ERK/MAPK targets
Link: https://reactome.org/PathwayBrowser/#/R-HSA-198753
